Organism: Gallus gallus
Source: miEAA, miRBase Seed family mature

microRNAs (1):
- gga-miR-1730-3p

microRNA set: AGGCCAU
